# GO0017146 n methyl d aspartate selective glutamate receptor complex

Organism: Mus musculus
Source: miEAA, miRWalk GO mature

microRNAs (14):
- mmu-miR-15a-5p
- mmu-miR-541-5p
- mmu-miR-24-3p
- mmu-miR-19b-3p
- mmu-miR-301b-3p
- mmu-miR-223-3p
- mmu-miR-26a-5p
- mmu-miR-9-5p
- mmu-miR-181a-5p
- mmu-miR-136-5p
- mmu-miR-340-5p
- mmu-miR-34b-5p
- mmu-miR-451a
- mmu-miR-30e-5p
